Structure: primitive ventricle
Species: Mus musculus
Database: Alliance of Genome Resources curated wild-type expression
Identifier: EMAPA:16350
Parent terms: part of heart; part of primitive heart tube
Child terms with annotated genes: primitive ventricle cardiac jelly (1); primitive ventricle endocardial tube (14); primitive ventricle cardiac muscle (121); primitive ventricle endocardial lining (49)
Aspect: anatomical structure

Genes expressed here (237):
- 5430431A17Rik: (TS13, RNA in situ) PMID:36877136
- Acta1: (TS16, RNA in situ) PMID:3075543
- Acta2: (TS13, RNA in situ) PMID:8575061; (TS17, immunohistochemistry) PMID:31234534; 4 more
- Actc1: (TS17, RNA in situ) PMID:12835402; (TS17, RNA in situ) PMID:10446263; 3 more
- Adgra2: (TS17, RNA in situ) PMID:18848646
- Adgrg6: (TS15, RNA in situ) PMID:24082093
- Adss1: (TS15, RNA in situ) PMID:8798436; (TS17, RNA in situ) PMID:8798436
- Ankrd1: (TS17, RNA in situ) PMID:9278441
- Aoc3: (TS14, immunohistochemistry) PMID:18729210
- Apela: (TS17, RT-PCR) PMID:20153842
- Arhgap31: (TS17, RNA in situ) PMID:21565291; (TS15, RNA in situ) PMID:21565291
- Armh4: (TS17, RNA in situ) PMID:31655130; (TS14, RNA in situ) PMID:31655130; 1 more
- Arnt: (TS17, immunohistochemistry) PMID:11074397
- Asxl2 (ASXL transcriptional regulator 2): (TS15, RNA in situ) PMID:24860998; (TS17, RNA in situ) PMID:24860998
- Atcayos: (TS17, RNA in situ) PMID:31784461
- Atoh8: (TS17, RNA in situ) PMID:25578518
- Atp1a1 (ATPase, Na+/K+ transporting, alpha 1 polypeptide): (TS17, RNA in situ) PMID:8203495; (TS15, RNA in situ) PMID:8203495
- Atp1a2: (TS15, RNA in situ) PMID:8203495
- Bhlhe40: (TS15, RT-PCR) PMID:25336743
- Bin1: (TS17, RT-PCR) PMID:23715556
- Bmp10: (TS15, RNA in situ) PMID:21304516; (TS15, RNA in situ) PMID:10072785; 2 more
- Bmp2: (TS15, RT-PCR) PMID:25336743
- Bmp4: (TS15, RT-PCR) PMID:24803680
- Bmpr1a: (TS13, RNA in situ) PMID:19393343
- Cacna1g: (TS15, RT-PCR) PMID:14988077
- Cacna1h: (TS15, RT-PCR) PMID:14988077
- Cap2: (TS15, RNA in situ) PMID:18246200
- Casp8: (TS17, RNA in situ) PMID:9729047
- Casz1: (TS15, RNA in situ) PMID:12351199
- Ccdc117: (TS15, RNA in situ) PMID:30742009
- Cd34: (TS14, RNA in situ) PMID:9310481
- Cep164: (TS17, knock-in reporter) PMID:31990917; (TS15, knock-in reporter) PMID:31990917
- Cep20 (centrosomal protein 20): (TS17, knock-in reporter) PMID:33686659
- Cited1: (TS15, RNA in situ) PMID:9533950; (TS17, RNA in situ) PMID:9533950; 2 more
- Ckb: (TS17, RNA in situ) PMID:16894625
- Cldn8: (TS17, RNA in situ) PMID:12466854
- Cmya5: (TS17, RNA in situ) PMID:16407236
- Col2a1: (TS15, immunohistochemistry) PMID:12883905; (TS17, RNA in situ) PMID:8405667; 2 more
- Col5a1: (TS17, RNA in situ) PMID:17024418
- Cracd (capping protein inhibiting regulator of actin): (TS17, RNA in situ) PMID:31234534
- Cradd (CASP2 and RIPK1 domain containing adaptor with death domain): (TS17, knock-in reporter) PMID:15865046
- Crebbp: (TS17, immunohistochemistry) PMID:19272189
- Crip2: (TS13, RNA in situ) PMID:12128222; (TS15, RNA in situ) PMID:12128222
- Cryab: (TS15, RNA in situ) PMID:8989522; (TS17, RNA in situ) PMID:8989522; 1 more
- Csrp1: (TS14, RNA in situ) PMID:9815145; (TS16, RNA in situ) PMID:9815145
- Csrp2: (TS16, RNA in situ) PMID:9815145; (TS14, RNA in situ) PMID:9815145
- Csrp3: (TS14, RNA in situ) PMID:9815145; (TS16, RNA in situ) PMID:9815145
- Cst3: (TS16, RNA in situ) PMID:14516662
- Ctf1: (TS13, immunohistochemistry) PMID:8625793
- Cxcl12: (TS17, RNA in situ) PMID:10479460
- Ddah1: (TS17, RNA in situ) PMID:19757398; (TS15, RNA in situ) PMID:19757398
- Ddah2: (TS17, RNA in situ) PMID:19757398
- Des: (TS17, immunohistochemistry) PMID:8989522
- Dgcr2: (TS15, RNA in situ) PMID:9107688
- Dlc1: (TS17, knock-in reporter) PMID:20199662
- Dpf3: (TS14, RNA in situ) PMID:18765789; (TS15, RNA in situ) PMID:18765789; 1 more
- Dpp4 (dipeptidylpeptidase 4): (TS15, RNA in situ) PMID:18246200
- E2f4: (TS17, RT-PCR) PMID:19955219
- Eno3: (TS15, RNA in situ) PMID:1525038
- Ep300: (TS17, immunohistochemistry) PMID:19272189
- Epha2: (TS15, RNA in situ) PMID:11403717
- Epha3: (TS15, RNA in situ) PMID:11403717
- Ephb4: (TS16, knock-in reporter) PMID:10518221
- Epor: (TS17, RNA in situ) PMID:10409505
- Erbb2: (TS18, immunohistochemistry) PMID:17960183
- Esrra: (TS17, RNA in situ) PMID:9256346; (TS13, RNA in situ) PMID:9256346
- Esrrg: (TS15, immunohistochemistry) PMID:21138943
- Fblim1: (TS17, RNA in situ) PMID:14757752
- Fgf10: (TS15, RNA in situ) PMID:37052590
- Fgf7: (TS17, RNA in situ) PMID:8186145; (TS15, RNA in situ) PMID:8186145
- Fgf9 (fibroblast growth factor 9): (TS15, RNA in situ) PMID:10474167
- Fkbp3: (TS17, RNA in situ) PMID:15908283
- Flt1: (TS13, knock-in reporter) PMID:8875071
- Foxc1: (TS18, RNA in situ) PMID:10474162; (TS17, knock-in reporter) PMID:10479458
- Foxc2: (TS15, RNA in situ) PMID:10479458
- Foxj3: (TS17, RNA in situ) PMID:15366017
- Foxo1: (TS17, knock-in reporter) PMID:21397048; (TS14, knock-in reporter) PMID:21397048
- Gask1b: (TS17, RNA in situ) PMID:18956345
- Gata4: (TS17, immunohistochemistry) PMID:31120883; (TS15, RNA in situ) PMID:27783597; 4 more
- Gata5: (TS15, RNA in situ) PMID:9119112; (TS15, RNA in situ) PMID:29197504
- Gata6: (TS15, RNA in situ) PMID:8660897; (TS15, RNA in situ) PMID:9119112
- Ggps1: (TS13, immunohistochemistry) PMID:29444209; (TS17, immunohistochemistry) PMID:29444209; 1 more
- Gja1: (TS16, immunohistochemistry) PMID:1315676; (TS15, immunohistochemistry) PMID:1315676; 3 more
- Gja4: (TS17, immunohistochemistry) PMID:9285645
- Gja5 (gap junction protein, alpha 5): (TS15, RNA in situ) PMID:16870172; (TS15, RNA in situ) PMID:20139090; 1 more
- Gjc1: (TS13, RNA in situ) PMID:10381888; (TS18, RNA in situ) PMID:10381888; 2 more
- Gpx3: (TS15, RNA in situ) PMID:9508085
- Gpx4 (glutathione peroxidase 4): (TS17, RNA in situ) PMID:16458079
- Gsn (gelsolin): (TS17, RNA in situ) PMID:16894625
- Gtf2ird1 (general transcription factor II I repeat domain-containing 1): (TS15, immunohistochemistry) PMID:12971990
- Hand1: (TS12, knock-in reporter) PMID:16680724; (TS12, knock-in reporter) PMID:11784028; 29 more
- Hand2 (heart and neural crest derivatives expressed 2): (TS15, RNA in situ) PMID:15172687; (TS15, RNA in situ) PMID:37052590; 11 more
- Hdac9: (TS17, RNA in situ) PMID:11390982
- Hdnr: (TS18, RNA in situ) PMID:31422919
- Hexim1: (TS17, RNA in situ) PMID:15172687; (TS15, RNA in situ) PMID:15172687
- Hey1: (TS17, RNA in situ) PMID:10403790
- Hey2: (TS14, RNA in situ) PMID:10588864; (TS14, RNA in situ) PMID:10692439; 12 more
- Hgf (hepatocyte growth factor): (TS12, RNA in situ) PMID:8631159
- Hic2: (TS17, knock-in reporter) PMID:24748541; (TS13, knock-in reporter) PMID:24748541; 1 more
- Hspg2: (TS17, immunohistochemistry) PMID:9337134
- Igf2r: (TS14, RNA in situ) PMID:8068549; (TS15, RNA in situ) PMID:1319896
- Inhba: (TS17, RNA in situ) PMID:9707328
- Irx1: (TS17, RNA in situ) PMID:10704856; (TS17, RNA in situ) PMID:11238910
- Irx2: (TS17, RNA in situ) PMID:11238910; (TS17, RNA in situ) PMID:10704856
- Irx3 (Iroquois related homeobox 3): (TS17, RNA in situ) PMID:10704856; (TS17, RNA in situ) PMID:10926765
- Irx4: (TS12, RNA in situ) PMID:16680724
- Irx5: (TS17, RNA in situ) PMID:10704856; (TS17, RNA in situ) PMID:11238910; 2 more
- Isl1: (TS15, RT-PCR) PMID:24803680
- Itga6: (TS13, immunohistochemistry) PMID:8573717; (TS15, RNA in situ) PMID:8573717; 3 more
- Itpr1 (inositol 1,4,5-trisphosphate receptor 1): (TS17, RNA in situ) PMID:9986730
- Jph1: (TS17, RT-PCR) PMID:23715556
- Jph2: (TS17, RT-PCR) PMID:23715556
- Katnb1: (TS15, knock-in reporter) PMID:28791777
- Kcne1: (TS17, knock-in reporter) PMID:12741710; (TS14, knock-in reporter) PMID:12741710; 1 more
- Kcne2: (TS17, RNA in situ) PMID:12466854
- Kcnh2: (TS17, RNA in situ) PMID:11557234; (TS17, immunohistochemistry) PMID:18948620
- Kcnj12 (potassium inwardly-rectifying channel, subfamily J, member 12): (TS17, RT-PCR) PMID:20798526
- Kcnj2: (TS17, western) PMID:20798526; (TS17, RT-PCR) PMID:20798526
- Kcnj4: (TS17, western) PMID:20798526; (TS17, RT-PCR) PMID:20798526
- Kirrel1: (TS17, RNA in situ) PMID:22205279; (TS15, RNA in situ) PMID:22205279
- Kit: (TS17, immunohistochemistry) PMID:27389484
- Klf13: (TS18, RNA in situ) PMID:11335124
- Klk8 (kallikrein related-peptidase 8): (TS15, RNA in situ) PMID:9487112
- Lbh: (TS15, RNA in situ) PMID:11336496; (TS14, RNA in situ) PMID:11336496; 1 more
- Lclat1: (TS17, RNA in situ) PMID:20503378
- Lims2: (TS15, RT-PCR) PMID:25336743
- Map3k5: (TS15, RNA in situ) PMID:17602894; (TS13, RNA in situ) PMID:17602894; 1 more
- Matr3 (matrin 3): (TS13, knock-in reporter) PMID:25574029
- Mb: (TS15, RNA in situ) PMID:16899760
- Mef2a: (TS13, immunohistochemistry) PMID:8817457
- Mef2b (myocyte enhancer factor 2B): (TS15, RT-PCR) PMID:16680724
- Mef2c: (TS17, immunohistochemistry) PMID:8817457; (TS15, immunohistochemistry) PMID:8817457; 2 more
- Meox2: (TS16, immunohistochemistry) PMID:9118475
- Met: (TS12, RNA in situ) PMID:8631159
- Mid2: (TS17, RNA in situ) PMID:10400986
- Mir503hg: (TS17, RNA in situ) PMID:36929003
- Mitf: (TS15, RNA in situ) PMID:9510032
- Mov10l1: (TS15, RNA in situ) PMID:11397016; (TS12, RNA in situ) PMID:11397016; 1 more
- Msx1: (TS13, RNA in situ) PMID:1353971
- Mtus1: (TS17, RNA in situ) PMID:24288149; (TS17, immunohistochemistry) PMID:24288149
- Mtus2: (TS15, RNA in situ) PMID:19806667; (TS17, RNA in situ) PMID:19806667
- Mybpc3 (myosin binding protein C, cardiac): (TS17, RNA in situ) PMID:9440712
- Mycn: (TS15, immunohistochemistry)
- Myh10: (TS15, immunohistochemistry) PMID:9842715
- Myh6: (TS17, RNA in situ) PMID:10446263; (TS17, RNA in situ) PMID:10679931; 1 more
- Myh7: (TS17, RNA in situ) PMID:10679931
- Myh9: (TS15, immunohistochemistry) PMID:9842715
- Myl1: (TS13, RNA in situ) PMID:9689582; (TS17, RNA in situ) PMID:7721942; 2 more
- Myl2: (TS13, RNA in situ) PMID:19035347; (TS13, RNA in situ) PMID:8506363; 30 more
- Myl3: (TS17, RNA in situ) PMID:10679931; (TS13, RNA in situ) PMID:19035347
- Myl4: (TS17, RNA in situ) PMID:10679931
- Myl7: (TS14, RNA in situ) PMID:8207020; (TS12, RNA in situ) PMID:8207020; 8 more
- Myocd: (TS17, RNA in situ) PMID:11439182; (TS17, RNA in situ) PMID:12640126; 1 more
- Naca: (TS15, RNA in situ) PMID:21071677
- Ndrg2: (TS17, RNA in situ) PMID:10581191
- Nf1 (neurofibromin 1): (TS16, immunohistochemistry) PMID:8314000
- Nfatc1: (TS17, RNA in situ) PMID:9515963; (TS14, RNA in situ) PMID:9515963
- Nkx2-5: (TS15, RNA in situ) PMID:10021345; (TS15, RNA in situ) PMID:27783597; 1 more
- Nkx2-6: (TS15, RNA in situ) PMID:9621431
- Nos2: (TS18, immunohistochemistry) PMID:9973319
- Nos3: (TS18, immunohistochemistry) PMID:9973319
- Notch1: (TS14, RNA in situ) PMID:17685488
- Nppa: (TS14, RNA in situ) PMID:8506363; (TS14, RNA in situ) PMID:15042700; 15 more
- Nppb (natriuretic peptide type B): (TS15, RNA in situ) PMID:10021345
- Npr3 (natriuretic peptide receptor 3): (TS17, RNA in situ) PMID:27056912
- Ntn1: (TS17, knock-in reporter) PMID:40578544; (TS15, knock-in reporter) PMID:40578544
- Olr1: (TS15, RNA in situ) PMID:22001547
- Palld (palladin, cytoskeletal associated protein): (TS17, RNA in situ) PMID:18924229
- Pdlim1: (TS17, immunohistochemistry) PMID:11596114
- Pecam1: (TS15, immunohistochemistry) PMID:11094083; (TS15, immunohistochemistry) PMID:27389484; 5 more
- Pip5k1c: (TS16, immunohistochemistry) PMID:38275211
- Pitx2: (TS12, RNA in situ) PMID:11180966; (TS15, immunohistochemistry) PMID:25896281; 6 more
- Plagl1 (pleiomorphic adenoma gene-like 1): (TS17, RNA in situ) PMID:16193498; (TS15, RNA in situ) PMID:16193498
- Pln: (TS17, RNA in situ) PMID:25640239
- Plxnd1: (TS17, RNA in situ) PMID:17318185
- Popdc1 (popeye domain cAMP effector 1): (TS15, RNA in situ) PMID:10882522; (TS17, RNA in situ) PMID:10882522
- Popdc2: (TS13, RNA in situ) PMID:10882522; (TS15, RNA in situ) PMID:10882522
- Ppp2r5c: (TS16, immunohistochemistry) PMID:24425002
- Prkag1: (TS17, immunohistochemistry) PMID:22683324
- Prkag2: (TS17, immunohistochemistry) PMID:22683324
- Prkag3: (TS17, immunohistochemistry) PMID:22683324
- Prkcd: (TS15, immunohistochemistry) PMID:23305608
- Prkce: (TS15, immunohistochemistry) PMID:23639204
- Prkd3: (TS16, immunohistochemistry) PMID:18439271
- Prox1: (TS15, immunohistochemistry) PMID:19938109
- Pxdn: (TS17, RNA in situ) PMID:18848646
- Rbpms: (TS17, RNA in situ) PMID:10096065; (TS15, RNA in situ) PMID:10096065
- Rcan1: (TS17, RNA in situ) PMID:11231093; (TS15, RNA in situ) PMID:11231093
- Rdh5: (TS18, RNA in situ) PMID:9539749; (TS16, RNA in situ) PMID:9539749
- Rgs12: (TS17, immunohistochemistry) PMID:16145674
- Rnf20 (ring finger protein 20): (TS17, RT-PCR) PMID:41145490; (TS17, immunohistochemistry) PMID:38038666
- Rnf40: (TS17, RT-PCR) PMID:41145490
- Rspo3: (TS15, RNA in situ) PMID:29859889
- Runx1: (TS13, immunohistochemistry) PMID:27389484; (TS14, immunohistochemistry) PMID:27389484; 1 more
- Sbf2: (TS18, RNA in situ) PMID:16750429
- Scn1b: (TS17, immunohistochemistry) PMID:15721864
- Sema4a: (TS17, RNA in situ) PMID:17318185
- Sema6d: (TS17, RNA in situ) PMID:14977921
- Sfrp1: (TS15, RNA in situ) PMID:10640709; (TS15, immunohistochemistry) PMID:10640709
- Sgo1: (TS17, immunohistochemistry) PMID:28465207; (TS15, immunohistochemistry) PMID:28465207; 1 more
- Shc4: (TS15, immunohistochemistry) PMID:21117147
- Shroom3: (TS17, knock-in reporter) PMID:32511952
- Sik1: (TS13, RNA in situ) PMID:7893599
- Slc8a1: (TS13, RNA in situ) PMID:10525196
- Slit3: (TS15, RNA in situ) PMID:20941780
- Smyd1: (TS14, RNA in situ) PMID:33869215; (TS13, RNA in situ) PMID:33869215; 2 more
- Sod2: (TS17, RNA in situ) PMID:21710439
- Sox9: (TS15, immunohistochemistry) PMID:12883905
- Spred2: (TS15, knock-in reporter) PMID:20882678; (TS17, knock-in reporter) PMID:20882678
- Stam2: (TS17, knock-in reporter) PMID:22143071
- Synpo2l: (TS16, RNA in situ) PMID:20215401; (TS13, RNA in situ) PMID:20215401
- Tagln: (TS13, RNA in situ) PMID:8575061; (TS17, RNA in situ) PMID:8575061; 3 more
- Tbx18: (TS17, immunohistochemistry) PMID:21871065
- Tbx2: (TS15, RNA in situ) PMID:15459098
- Tbx20: (TS17, RNA in situ) PMID:10940636
- Tbx5: (TS13, RNA in situ) PMID:16680724; (TS13, RNA in situ) PMID:19035347; 8 more
- Tcf21: (TS17, RNA in situ) PMID:9545521
- Tead3: (TS17, RNA in situ) PMID:11437454; (TS15, RNA in situ) PMID:11437454
- Tek: (TS13, RNA in situ) PMID:9683559
- Tgfb1i1: (TS15, RNA in situ) PMID:11437454; (TS17, RNA in situ) PMID:11437454
- Tgfb2: (TS17, immunohistochemistry) PMID:7687212
- Tgfb3 (transforming growth factor, beta 3): (TS12, RNA in situ) PMID:7687212
- Tmed2 (transmembrane p24 trafficking protein 2): (TS17, RNA in situ) PMID:20178780
- Tmsb4x: (TS16, RNA in situ) PMID:14516662; (TS17, RNA in situ) PMID:15565145
- Tnnt1: (TS17, RNA in situ) PMID:19578715
- Tnnt2: (TS15, immunohistochemistry) PMID:38880275
- Tnr (tenascin R): (TS17, immunohistochemistry) PMID:1696875
- Tspan5: (TS16, RNA in situ) PMID:11472858
- Uaca: (TS15, RNA in situ) PMID:12761289
- Vcam1: (TS13, immunohistochemistry) PMID:12361961
- Vcan: (TS15, immunohistochemistry) PMID:9734475; (TS15, immunohistochemistry) PMID:16691565; 2 more
- Vegfb: (TS17, immunohistochemistry) PMID:10340753
- Wdr1: (TS15, western) PMID:29654745; (TS17, western) PMID:29654745; 4 more
- Wnt2: (TS15, RNA in situ) PMID:22146296; (TS13, RNA in situ) PMID:22146296; 2 more
- Zfp260: (TS16, immunohistochemistry) PMID:16166646
- Zfp69: (TS15, RNA in situ) PMID:18246200
- Zfpm2: (TS17, RNA in situ) PMID:10330188; (TS15, RNA in situ) PMID:10330188

Further genes annotated to more specific terms (84):
- Actn2 (actinin alpha 2)
- Adm (adrenomedullin)
- Aplnr (apelin receptor)
- Asb2 (ankyrin repeat and SOCS box-containing 2)
- Bmp5 (bone morphogenetic protein 5)
- Bmp7 (bone morphogenetic protein 7)
- Bmx (BMX non-receptor tyrosine kinase)
- Cacnb2 (calcium channel, voltage-dependent, beta 2 subunit)
- Cacnb4 (calcium channel, voltage-dependent, beta 4 subunit)
- Cav3 (caveolin 3)
- Cdh1 (cadherin 1)
- Cdh2 (cadherin 2)
- Cdh5 (cadherin 5)
- Cemip2 (cell migration inducing hyaluronidase 2)
- Chd4 (chromodomain helicase DNA binding protein 4)
- Crabp1 (cellular retinoic acid binding protein I)
- Crabp2 (cellular retinoic acid binding protein II)
- Cybb (cytochrome b-245, beta polypeptide)
- Dag1 (dystroglycan 1)
- Dll4 (delta like canonical Notch ligand 4)
- Dok5 (docking protein 5)
- Dsp (desmoplakin)
- Edn1 (endothelin 1)
- Ednra (endothelin receptor type A)
- Epha4 (Eph receptor A4)
- Epha7 (Eph receptor A7)
- Ephb3 (Eph receptor B3)
- Erbb4 (erb-b2 receptor tyrosine kinase 4)
- Erg (ETS transcription factor)
- Ets1 (Ets proto-oncogene 1, transcription factor)
- Fn1 (fibronectin 1)
- Gata2 (GATA binding protein 2)
- H19 (H19, imprinted maternally expressed transcript)
- Hacd1 (3-hydroxyacyl-CoA dehydratase 1)
- Hapln1 (hyaluronan and proteoglycan link protein 1)
- Has2 (hyaluronan synthase 2)
- Hsp90b1 (heat shock protein 90, beta (Grp94), member 1)
- Hspa5 (heat shock protein family A (Hsp70) member 5)
- Ippk (inositol 1,3,4,5,6-pentakisphosphate 2-kinase)
- Irx6 (Iroquois homeobox 6)
- Jag1 (jagged 1)
- Jarid2 (jumonji and AT-rich interaction domain containing 2)
- Kazn (kazrin, periplakin interacting protein)
- Kcnk3 (potassium channel, subfamily K, member 3)
- Kcnq1 (potassium voltage-gated channel, subfamily Q, member 1)
- Kdr (kinase insert domain protein receptor)
- Lama1 (laminin, alpha 1)
- Lbx1 (ladybird homeobox 1)
- Map3k3 (mitogen-activated protein kinase kinase kinase 3)
- Mest (mesoderm specific transcript)
- Mga (MAX gene associated)
- Mib1 (MIB E3 ubiquitin protein ligase 1)
- Mki67 (antigen identified by monoclonal antibody Ki 67)
- Mrtfb (myocardin related transcription factor B)
- Mylpf (myosin light chain, phosphorylatable, fast skeletal muscle)
- Myzap (myocardial zonula adherens protein)
- Ncoa4 (nuclear receptor coactivator 4)
- Nedd9 (neural precursor cell expressed, developmentally down-regulated gene 9)
- Nog (noggin)
- Notch2 (notch 2)
- Nrg1 (neuregulin 1)
- Nrg2 (neuregulin 2)
- Ntrk3 (neurotrophic tyrosine kinase, receptor, type 3)
- Or52e19b (olfactory receptor family 52 subfamily E member 19B)
- Pcna (proliferating cell nuclear antigen)
- Plxna1 (plexin A1)
- Ptprm (protein tyrosine phosphatase receptor type M)
- Rbp7 (retinol binding protein 7, cellular)
- Rock2 (Rho-associated coiled-coil containing protein kinase 2)
- Rxra (retinoid X receptor alpha)
- S100a1 (S100 calcium binding protein A1)
- S1pr1 (sphingosine-1-phosphate receptor 1)
- Scpep1 (serine carboxypeptidase 1)
- Smpx (small muscle protein, X-linked)
- T (brachyury, T-box transcription factor T)
- Tfap2d (transcription factor AP-2, delta)
- Tgfb1 (transforming growth factor, beta 1)
- Tgfbr1 (transforming growth factor, beta receptor I)
- Tgfbr2 (transforming growth factor, beta receptor II)
- Tll1 (tolloid-like)
- Tnc (tenascin C)
- Tnni3 (troponin I, cardiac 3)
- Vegfa (vascular endothelial growth factor A)
- Yaf2 (YY1 associated factor 2)
